TEC (Homo sapiens): relations recorded in MSigDB transcription factor motif sets

TEC has its expression controlled by CEBPA; MYOD1; NKX2-1; TCF3; ZEB1.